# mycotoxin catabolic process

Organism: Saccharomyces cerevisiae S288C
Source: Gene Ontology annotations
Aspect: biological process
Evidence codes: IMP mutant phenotype

The chemical reactions and pathways resulting in the breakdown of a mycotoxin, any poisonous substance produced by a fungus.

Genes annotated directly (1):
- AYT1 (acetyltransferase): involved in, IMP PMID:12478589

Identifier: GO:0043387
Synonyms: mycotoxin breakdown; mycotoxin catabolism; mycotoxin degradation
Parent terms: is a toxin catabolic process; is a mycotoxin metabolic process
